Gene set: Hemangioma and lymphangioma, any site
Species: Homo sapiens
Database: Enrichr library PheWeb 2019
Set type: genes mapped to variants associated with a trait
Resource: http://pheweb.sph.umich.edu/

Genes (21):
PREX2, BRIP1, DCN, SCN5A, CDH13, HCN4, PHACTR1, GK2, GABRA2, PYDC2, BLCAP, STARD13, COX7B2, APOLD1, RGS3, CDH9, TSRM, HOMER1, DRAXIN, SOBP, AC027309.1
